cardiac neural crest cell migration involved in outflow tract morphogenesis
Gallus gallus, Gene Ontology annotations

The orderly movement of a neural crest cell from one site to another that will contribute to the morphogenesis of the outflow tract.

Identifier: GO:0003253
Parent terms: is a neural crest cell migration; is a cell migration involved in heart development; part of cardiac neural crest cell development involved in outflow tract morphogenesis
Aspect: biological process
Evidence codes: IEA electronic annotation

Genes annotated directly (1):
- CDC42 (cell division cycle 42): involved in, IEA
